Relations of Homo sapiens CCT4 in curated interaction databases, through Pathway Commons

CCT4 interacts with AAR2 (BioGRID) [PMID 28515276]; ACE2 (BioGRID) [PMID 36057605]; ACOT7 (BioGRID) [PMID 35008187]; ACTA1 (BioGRID/HPRD) [PMID 11580270]; ACTA2 (BioGRID/HPRD) [PMID 11580270]; ACTB (IntAct/BioGRID/HPRD) [PMID 10604479, 11532003, 26496610, 35271311]; ACTBL2 (IntAct/BioGRID) [PMID 28514442, 33961781]; ACTC1 (BioGRID) [PMID 30890647]; ACTG1 (BioGRID) [PMID 35271311]; ACTL6A (BioGRID) [PMID 26186194]; ACTR1A (BioGRID) [PMID 33961781, 34079125]; ACTR1B (BioGRID) [PMID 26186194, 33961781]; ACTR2 (IntAct/BioGRID) [PMID 26496610, 34079125]; ACTR3 (IntAct/BioGRID) [PMID 28514442]; ACTR3B (IntAct/BioGRID) [PMID 28514442, 33961781]; ACTRT1 (BioGRID) [PMID 33961781]; AGBL4 (BioGRID) [PMID 33961781]; AGR2 (BioGRID) [PMID 30575818]; AHI1 (BioGRID) [PMID 35821088]; AHSA1 (BioGRID) [PMID 26693507]; AICDA (IntAct) [PMID 22085931]; AIMP2 (BioGRID) [PMID 35546148]; AKT1 (IntAct/BioGRID) [PMID 31980649]; ALKBH3 (BioGRID) [PMID 25944111]; ALKBH8 (IntAct) [PMID 20308323].
CCT4 interacts with AMBRA1 (BioGRID) [PMID 25499913]; ANAPC10 (HPRD) [PMID 16055720]; ANG (IntAct) [PMID 28777577]; ANKRD55 (BioGRID) [PMID 31620119]; APBB1 (HPRD) [PMID 16055720]; APOBEC3B (BioGRID) [PMID 34004371]; AR (BioGRID) [PMID 32814769]; ARAF (IntAct/BioGRID) [PMID 31980649]; ARHGAP24 (BioGRID) [PMID 36168627]; ARID1A (HPRD) [PMID 16055720]; ARL10 (BioGRID) [PMID 35844135]; ARL16 (BioGRID) [PMID 35844135]; ARL5A (BioGRID) [PMID 35844135]; ARMC6 (IntAct/BioGRID) [PMID 26496610]; ASTN2 (IntAct/BioGRID) [PMID 28514442]; ASXL2 (BioGRID) [PMID 36180891]; ATF1 (BioGRID) [PMID 25192599]; ATF2 (IntAct/BioGRID) [PMID 22304920]; ATP5F1A (BioGRID) [PMID 35831314]; ATP6V1B1 (BioGRID) [PMID 33961781]; ATXN3 (BioGRID) [PMID 30455355]; AURKB (BioGRID) [PMID 31586073]; B9D1 (IntAct/BioGRID) [PMID 26638075]; BAG1 (BioGRID) [PMID 34428256]; BAP1 (BioGRID) [PMID 35446349].
CCT4 interacts with BBS1 (DIP) [PMID 20080638]; BBS10 (DIP) [PMID 20080638]; BBS12 (IntAct/DIP) [PMID 20080638]; BBS2 (DIP) [PMID 20080638]; BBS4 (DIP) [PMID 20080638]; BBS5 (DIP) [PMID 20080638]; BBS7 (IntAct/DIP) [PMID 20080638]; BBS9 (DIP) [PMID 20080638]; BCL6 (BioGRID) [PMID 35008187]; BIRC3 (BioGRID) [PMID 30948266]; BLK (IntAct/BioGRID) [PMID 32707033]; BMI1 (IntAct/BioGRID) [PMID 34316702]; BMX (IntAct/BioGRID) [PMID 31980649]; BRCA1 (BioGRID) [PMID 26831064]; BRD4 (BioGRID) [PMID 31239290, 32416067]; BTF3 (BioGRID) [PMID 33644029]; BTRC (BioGRID) [PMID 25900982]; BUB3 (IntAct/BioGRID) [PMID 26496610, 28514442, 33961781]; BYSL (BioGRID) [PMID 35271311]; C11orf52 (BioGRID) [PMID 34079125]; C1QTNF5 (HPRD) [PMID 12944416]; CAD (BioGRID) [PMID 26344197]; CALCOCO2 (BioGRID) [PMID 33545068]; CANX (BioGRID) [PMID 26344197]; CAPN10 (BioGRID) [PMID 33961781].
CCT4 interacts with CAPZB (BioGRID) [PMID 35271311]; CCNC (IntAct) [PMID 19047373]; CCND1 (BioGRID) [PMID 21654808]; CCNE1 (HPRD) [PMID 9819444]; CCNF (BioGRID) [PMID 33729478]; CCNH (IntAct/BioGRID) [PMID 32296183]; CCT2 (IntAct/DIP/BioGRID/HPRD) [PMID 7953530, 11532003, 16055720, 19047373, 20080638, 22939629 and 8 more]; CCT3 (IntAct/DIP/BioGRID/HPRD) [PMID 7953530, 11532003, 19047373, 20080638, 22863883, 22939629 and 6 more]; CCT5 (IntAct/DIP/BioGRID/HPRD) [PMID 7953530, 11532003, 19047373, 20080638, 22939629, 24981860 and 4 more]; CCT6A (IntAct/BioGRID/HPRD) [PMID 11532003, 19047373, 22863883, 22939629, 24981860, 26344197 and 2 more]; CCT6B (BioGRID) [PMID 22939629, 26344197]; CCT7 (IntAct/BioGRID/HPRD) [PMID 7953530, 11532003, 16055720, 19047373, 22863883, 22939629 and 6 more]; CCT8 (IntAct/DIP/BioGRID) [PMID 19047373, 20080638, 22939629, 24981860, 26344197, 35271311 and 1 more]; CD81 (BioGRID) [PMID 23463506]; CDC20 (BioGRID) [PMID 23443559, 25306918, 26811472]; CDC5L (IntAct/BioGRID) [PMID 20467437]; CDC73 (BioGRID) [PMID 27462432]; CDK1 (IntAct/BioGRID) [PMID 26496610, 32707033]; CDK11A (IntAct/BioGRID) [PMID 28514442, 33961781]; CDK15 (BioGRID) [PMID 26186194]; CDK18 (IntAct/BioGRID) [PMID 32707033]; CDK19 (IntAct) [PMID 19047373]; CDK2 (BioGRID) [PMID 21319273]; CDK5 (IntAct/BioGRID) [PMID 23455922, 25852190, 32707033]; CDK8 (IntAct) [PMID 19047373].
CCT4 interacts with CDK9 (BioGRID) [PMID 17643375, 27684187]; CEP63 (IntAct) [PMID 35709258]; CERCAM (BioGRID) [PMID 33961781]; CETN2 (IntAct/BioGRID) [PMID 26638075]; CFAP52 (BioGRID/HPRD) [PMID 15967112]; CFTR (IntAct/BioGRID) [PMID 17110338, 26618866, 29924966, 31324722, 36012204]; CHMP4C (BioGRID) [PMID 31586073]; CIT (BioGRID) [PMID 31586073]; COIL (BioGRID) [PMID 34079125]; COP1 (BioGRID) [PMID 16497536, 24298020, 37689310]; COPS5 (BioGRID) [PMID 21145461]; CRY1 (BioGRID) [PMID 25756610]; CRY2 (BioGRID) [PMID 25756610]; CSNK2A2 (BioGRID) [PMID 35271311]; CTNNB1 (BioGRID) [PMID 27684187]; CUL1 (BioGRID) [PMID 21145461]; CUL3 (BioGRID) [PMID 21145461, 35563538]; CUL5 (BioGRID) [PMID 21145461]; CUL7 (BioGRID) [PMID 24711643]; CYLD (BioGRID) [PMID 27591049, 31067453]; DAZ2 (BioGRID) [PMID 33961781]; DCAF10 (IntAct/BioGRID) [PMID 28514442]; DCAF11 (IntAct/BioGRID) [PMID 28514442, 33961781, 37689310]; DCAF4 (BioGRID) [PMID 37689310]; DCAF4L1 (BioGRID) [PMID 33961781].
CCT4 interacts with DCAF5 (BioGRID) [PMID 33961781]; DCAF7 (IntAct/BioGRID) [PMID 25342745, 27705803, 28514442, 33961781]; DCAF8 (IntAct/BioGRID) [PMID 28514442, 33961781]; DDB2 (IntAct/BioGRID) [PMID 26496610]; DDI2 (BioGRID) [PMID 27114451]; DDRGK1 (BioGRID) [PMID 32807901]; DDX5 (BioGRID) [PMID 35831314]; DNAAF10 (BioGRID) [PMID 28561026]; DNAI2 (IntAct/BioGRID) [PMID 28514442, 33961781]; DNAJA2 (BioGRID) [PMID 26344197]; DNAJA4 (BioGRID) [PMID 26344197]; DNAJC13 (BioGRID) [PMID 35271311]; DOCK5 (IntAct) [PMID 19156129]; DOT1L (BioGRID) [PMID 35850772]; DUSP19 (BioGRID) [PMID 28675297]; DUSP6 (IntAct/BioGRID) [PMID 31980649]; DUX4 (IntAct/BioGRID) [PMID 26816005]; DUX4L9 (BioGRID) [PMID 26816005]; DYNC1I1 (BioGRID) [PMID 28718761]; DYNC1I2 (BioGRID) [PMID 34079125]; DYNC2I2 (IntAct/BioGRID) [PMID 28514442, 33961781]; ECPAS (BioGRID) [PMID 26344197]; ECT2 (BioGRID) [PMID 31586073]; EEF1AKMT3 (BioGRID) [PMID 23349634]; EFTUD2 (BioGRID) [PMID 28515276].
CCT4 interacts with EGLN3 (BioGRID) [PMID 26972000]; EHD2 (BioGRID) [PMID 26344197]; EIF4B (BioGRID) [PMID 35831314]; EPB41L4A (BioGRID) [PMID 33961781]; ERCC8 (BioGRID) [PMID 29531219]; ESR1 (IntAct/BioGRID) [PMID 31527615]; ESR2 (BioGRID) [PMID 29509190]; EZH2 (BioGRID) [PMID 36517590]; FAF1 (BioGRID) [PMID 28443643]; FAM86B2 (BioGRID) [PMID 23349634]; FBXO25 (BioGRID) [PMID 20473970]; FBXO42 (BioGRID) [PMID 36129980]; FBXO43 (BioGRID) [PMID 34645483]; FBXO45 (BioGRID) [PMID 33961781]; FBXO6 (BioGRID) [PMID 22268729]; FBXO7 (BioGRID) [PMID 27503909]; FBXW4 (IntAct/BioGRID) [PMID 23658844, 26186194, 28514442, 33961781]; FBXW9 (BioGRID) [PMID 33961781]; FGD5 (BioGRID) [PMID 33762435]; FGF11 (BioGRID) [PMID 28027390]; FGFR1OP2 (IntAct/BioGRID) [PMID 26496610]; FGR (IntAct/BioGRID) [PMID 31980649]; FLCN (BioGRID) [PMID 27353360]; FLOT1 (BioGRID) [PMID 34079125]; FN1 (IntAct/BioGRID) [PMID 19738201].
CCT4 interacts with FNDC11 (BioGRID) [PMID 33961781]; FOLH1B (BioGRID) [PMID 33961781]; FOLR1 (BioGRID) [PMID 34185411]; FUS (BioGRID) [PMID 25192599]; FYN (IntAct/BioGRID) [PMID 32707033]; FZR1 (BioGRID) [PMID 33306668]; G6PD (BioGRID) [PMID 22939629]; GABARAPL1 (IntAct) [PMID 20562859]; GAN (BioGRID) [PMID 26460568]; GANAB (IntAct/BioGRID) [PMID 28514442, 33961781]; GAPDH (BioGRID) [PMID 35831314]; GAS7 (HPRD) [PMID 16055720]; GATD1 (IntAct/BioGRID) [PMID 28514442, 33961781]; GBA3 (BioGRID) [PMID 33961781]; GCN1 (IntAct) [PMID 19047373]; GNB1 (IntAct/BioGRID) [PMID 26496610, 33961781, 35271311]; GNB2 (IntAct/BioGRID) [PMID 28514442, 33961781, 37689310]; GPN1 (BioGRID) [PMID 17643375]; GRB2 (BioGRID) [PMID 19380743]; GRWD1 (BioGRID) [PMID 29991511]; GSK3B (BioGRID) [PMID 30711629]; H1-4 (BioGRID) [PMID 35831314]; HAPSTR1 (BioGRID) [PMID 35776542]; HCFC2 (IntAct/BioGRID) [PMID 28514442, 33961781]; HDAC1 (IntAct/BioGRID) [PMID 26496610, 28514442, 31980649, 33961781, 35271311].
CCT4 interacts with HDAC11 (IntAct/BioGRID) [PMID 23752268, 28514442, 33961781]; HDAC3 (IntAct/BioGRID) [PMID 23752268]; HDAC5 (BioGRID) [PMID 21081666]; HDAC6 (BioGRID) [PMID 35676659]; HEATR6 (BioGRID) [PMID 35831314]; HECTD3 (BioGRID) [PMID 33961781]; HEXIM1 (BioGRID) [PMID 29845934]; HIF1AN (BioGRID) [PMID 26972000]; HMGN5 (BioGRID) [PMID 35271311]; HNRNPA2B1 (BioGRID) [PMID 35831314]; HNRNPDL (BioGRID) [PMID 35831314]; HNRNPH1 (BioGRID) [PMID 17643375]; HSP90AB1 (BioGRID) [PMID 35831314]; HSPA1A (BioGRID) [PMID 32687490]; HSPA1B (BioGRID) [PMID 32687490]; HSPA7 (BioGRID) [PMID 32687490]; HSPA8 (BioGRID) [PMID 27684187, 32687490, 35831314]; HSPE1 (BioGRID) [PMID 26344197]; HUWE1 (BioGRID) [PMID 25147182]; ICAM1 (BioGRID) [PMID 23463506]; IFITM3 (HPRD) [PMID 16055720]; IFT88 (IntAct) [PMID 27173435]; IGBP1 (IntAct/BioGRID) [PMID 16085932, 26496610, 35271311]; IGSF8 (BioGRID) [PMID 23463506]; IKBKE (IntAct/BioGRID) [PMID 25852190].
CCT4 interacts with ILK (IntAct/BioGRID) [PMID 23455922, 25852190, 26496610, 32707033]; IRAK1 (IntAct/BioGRID) [PMID 25852190]; IRF7 (IntAct/BioGRID) [PMID 30833792]; ISG15 (BioGRID) [PMID 16009940, 33024031]; ITCH (HPRD) [PMID 16055720]; ITFG1 (BioGRID) [PMID 25437307]; ITGA4 (BioGRID) [PMID 22623428]; JAK3 (IntAct/BioGRID) [PMID 25852190, 26496610]; JMJD4 (IntAct/BioGRID) [PMID 24981860]; JMJD7 (IntAct/BioGRID) [PMID 24981860]; JUN (IntAct) [PMID 25609649]; KAT6A (BioGRID) [PMID 36180891]; KCTD9 (BioGRID) [PMID 36055981]; KDM4B (IntAct/BioGRID) [PMID 24981860, 28514442, 33961781]; KIF14 (BioGRID) [PMID 31586073]; KIF21A (IntAct/BioGRID) [PMID 26496610]; KIF23 (BioGRID) [PMID 31586073]; KLHDC8A (IntAct/BioGRID) [PMID 28514442, 33961781]; KLHL33 (IntAct/BioGRID) [PMID 28514442, 33961781]; L1TD1 (IntAct) [PMID 25702638]; L3MBTL2 (IntAct/BioGRID) [PMID 27705803]; LARP7 (BioGRID) [PMID 26725010, 29845934]; LCK (IntAct/BioGRID) [PMID 31980649]; LCOR (IntAct/BioGRID) [PMID 27705803]; LFNG (BioGRID) [PMID 33961781].
CCT4 interacts with LGALS3BP (BioGRID) [PMID 23443559]; LGALS9 (BioGRID) [PMID 31995728]; LINC00624 (BioGRID) [PMID 36252997]; LINC01554 (BioGRID) [PMID 30809309]; LOXL2 (BioGRID) [PMID 31409639]; LOXL4 (BioGRID) [PMID 33961781]; LRRC10 (BioGRID) [PMID 33961781]; LRRK1 (IntAct/BioGRID) [PMID 32707033]; LRRK2 (IntAct) [PMID 31046837]; MACF1 (BioGRID) [PMID 35831314]; MAP1B (BioGRID) [PMID 35777956]; MAP1LC3A (IntAct) [PMID 20562859]; MAP2K5 (IntAct/BioGRID) [PMID 31980649]; MAP3K1 (IntAct) [PMID 14743216]; MAP3K3 (IntAct/BioGRID) [PMID 14743216, 32707033]; MAP4K1 (IntAct/BioGRID) [PMID 32707033]; MAPK13 (IntAct/BioGRID) [PMID 19135240, 32707033]; MAPK4 (IntAct/BioGRID) [PMID 32707033]; MAPK6 (IntAct/BioGRID) [PMID 26972000]; MAPK8 (IntAct/BioGRID) [PMID 25852190]; MAPT (IntAct) [PMID 26269332, 35063084]; MCM2 (BioGRID) [PMID 25963833]; MCM7 (BioGRID) [PMID 26344197]; MED12 (IntAct) [PMID 19047373]; MED13 (IntAct) [PMID 19047373].
CCT4 interacts with MED14 (IntAct) [PMID 19047373]; MED24 (IntAct) [PMID 19047373]; MED9 (IntAct) [PMID 15175163]; MEPCE (BioGRID) [PMID 17643375, 29845934]; METTL14 (IntAct/BioGRID) [PMID 29507755]; METTL18 (BioGRID) [PMID 23349634]; METTL27 (BioGRID) [PMID 33961781]; METTL3 (IntAct/BioGRID) [PMID 29507755]; MFRP (HPRD) [PMID 12944416]; MKKS (IntAct/DIP) [PMID 20080638]; MKS1 (IntAct/BioGRID) [PMID 26638075]; MLST8 (BioGRID) [PMID 33961781]; MMACHC (BioGRID) [PMID 33961781]; MOB3C (BioGRID) [PMID 37536630]; MOSPD2 (IntAct) [PMID 29858488]; MPPED1 (BioGRID) [PMID 33961781]; MSTO1 (BioGRID) [PMID 35271311]; MTDH (BioGRID) [PMID 22199357]; MTMR6 (BioGRID) [PMID 28675297]; MYC (IntAct/BioGRID) [PMID 17314511, 29467282, 35013218, 36424410]; MYCN (BioGRID) [PMID 35013218]; MYH7B (BioGRID) [PMID 33961781]; MYO19 (IntAct/BioGRID) [PMID 26496610]; NAA40 (BioGRID) [PMID 33916271]; NBR1 (BioGRID) [PMID 33545068].
CCT4 interacts with NCBP3 (IntAct) [PMID 32960270]; NDN (IntAct/BioGRID) [PMID 32529326]; NEDD1 (IntAct/BioGRID) [PMID 23443559, 26496610]; NEK4 (IntAct/BioGRID) [PMID 25798074]; NGB (BioGRID) [PMID 31405213]; NIPSNAP1 (IntAct/BioGRID) [PMID 26496610]; NLE1 (BioGRID) [PMID 26472760]; NME1 (IntAct/BioGRID) [PMID 31980649]; NOS2 (BioGRID) [PMID 23438482]; NR2C2 (BioGRID) [PMID 30463901]; NSMAF (IntAct/BioGRID) [PMID 26496610]; NTRK1 (BioGRID) [PMID 25921289]; OASL (IntAct/BioGRID) [PMID 30833792]; ODF1 (IntAct/BioGRID) [PMID 28514442, 33961781]; OGT (BioGRID) [PMID 32994395]; OLR1 (IntAct) [PMID 24846140]; P4HB (BioGRID) [PMID 22939629]; PACRG (BioGRID) [PMID 14532270]; PAGE4 (BioGRID) [PMID 32698014]; PAN2 (BioGRID) [PMID 23398456]; PBK (BioGRID) [PMID 35831314]; PCBP1 (BioGRID) [PMID 27684187, 35102251]; PCDH7 (BioGRID) [PMID 36762613]; PCGF5 (IntAct/BioGRID) [PMID 27705803]; PCGF6 (IntAct/BioGRID) [PMID 27705803].
CCT4 interacts with PCK1 (BioGRID) [PMID 21726808]; PDCD5 (BioGRID) [PMID 35271311]; PDCL (BioGRID) [PMID 35271311]; PDCL3 (BioGRID) [PMID 26344197, 33961781, 35271311]; PDK1 (IntAct/BioGRID) [PMID 32707033]; PDK3 (IntAct/BioGRID) [PMID 26496610, 32707033]; PDK4 (IntAct/BioGRID) [PMID 32707033]; PEX14 (IntAct/BioGRID) [PMID 21525035]; PEX7 (IntAct/BioGRID) [PMID 26186194, 28514442, 33961781]; PFDN1 (BioGRID) [PMID 35271311]; PFDN2 (BioGRID) [PMID 24981860]; PFDN4 (BioGRID) [PMID 24981860]; PFDN5 (BioGRID) [PMID 24981860, 35271311]; PGAM4 (BioGRID) [PMID 33961781]; PHB1 (BioGRID) [PMID 27025967]; PHLPP1 (BioGRID) [PMID 33397691]; PHOSPHO1 (IntAct/BioGRID) [PMID 28330616]; PI4K2B (IntAct/BioGRID) [PMID 30833792]; PIH1D1 (BioGRID) [PMID 28515276]; PIK3R4 (IntAct/BioGRID) [PMID 32707033]; PINK1 (BioGRID) [PMID 31300519]; PKDCC (IntAct/BioGRID) [PMID 32707033]; PLAC8L1 (BioGRID) [PMID 33961781]; PLEKHA4 (BioGRID) [PMID 31091453]; PNPLA5 (IntAct/BioGRID) [PMID 28514442, 33961781].
CCT4 interacts with POC1A (IntAct/BioGRID) [PMID 26186194, 26638075, 28514442]; POC1B (IntAct/BioGRID) [PMID 28514442]; POLD1 (BioGRID) [PMID 27684187]; POLR2C (BioGRID) [PMID 34079125]; PPM1J (IntAct/BioGRID) [PMID 27880917]; PPM1M (BioGRID) [PMID 33961781]; PPP1CB (BioGRID) [PMID 35831314]; PPP2CA (IntAct/BioGRID) [PMID 18782753, 19156129, 26496610, 35271311]; PPP2CB (IntAct/BioGRID) [PMID 18782753, 19156129, 26496610, 35271311]; PPP2R2A (BioGRID) [PMID 19156129]; PPP2R2B (IntAct/BioGRID) [PMID 19156129, 28330616]; PPP2R2C (IntAct/BioGRID) [PMID 18782753, 19156129, 28330616]; PPP2R2D (IntAct/BioGRID) [PMID 19156129, 28330616]; PPP4C (IntAct/BioGRID) [PMID 16085932, 18715871, 19156129, 26496610, 33961781]; PPP5C (IntAct/BioGRID) [PMID 21360678]; PPP6C (IntAct/BioGRID) [PMID 28330616]; PPT1 (BioGRID) [PMID 26217791]; PRDX2 (BioGRID) [PMID 33961781]; PRKACG (IntAct/BioGRID) [PMID 32707033]; PRKAG3 (IntAct/BioGRID) [PMID 32707033]; PRKDC (IntAct) [PMID 19047373]; PRKN (IntAct/BioGRID) [PMID 25959826, 32929329, 35256949, 35509820]; PRMT1 (BioGRID) [PMID 34728620]; PRPF4 (IntAct/BioGRID) [PMID 26496610]; PRPF40A (BioGRID/HPRD) [PMID 16055720].
CCT4 interacts with PRPF8 (BioGRID) [PMID 28515276]; PSMA3 (BioGRID) [PMID 22079093]; PSMA4 (BioGRID) [PMID 35831314]; PSMA6 (BioGRID) [PMID 22939629]; PSMB8 (BioGRID) [PMID 33961781]; PSMC2 (BioGRID) [PMID 26344197]; PSMD14 (BioGRID) [PMID 30745168, 35530310]; PTEN (BioGRID) [PMID 31685992]; PTK6 (IntAct/BioGRID) [PMID 25852190, 31980649]; PTPA (IntAct/BioGRID) [PMID 19156129]; PTPN11 (BioGRID) [PMID 28675297]; PTPRR (IntAct/BioGRID) [PMID 31980649]; RAB25 (BioGRID) [PMID 37232246]; RAB4A (BioGRID) [PMID 37232246]; RAF1 (IntAct/BioGRID) [PMID 31980649, 37045861]; RAP2C (IntAct/BioGRID) [PMID 28514442, 33961781]; RAPGEF3 (HPRD) [PMID 16055720]; RBBP7 (BioGRID) [PMID 37689310]; RBM3 (BioGRID) [PMID 26472337]; RC3H2 (BioGRID) [PMID 30209976]; RECQL4 (BioGRID) [PMID 29229926]; RELA (IntAct) [PMID 14743216]; RFWD3 (IntAct/BioGRID) [PMID 26496610]; RHOB (BioGRID) [PMID 34079125]; RIGI (BioGRID) [PMID 32513696].
CCT4 interacts with RIN3 (BioGRID) [PMID 32552912]; RIOK1 (BioGRID) [PMID 21081503]; RNF181 (BioGRID) [PMID 29511261]; RPS6KA1 (IntAct/BioGRID) [PMID 21900206]; RPS6KB2 (BioGRID) [PMID 25324306]; RPSA (BioGRID) [PMID 22939629]; RPTOR (BioGRID) [PMID 25940091]; RUFY1 (BioGRID) [PMID 36282215]; SAMM50 (BioGRID) [PMID 32877691]; SAR1B (BioGRID) [PMID 35844135]; SEC23IP (BioGRID) [PMID 35831314]; SEC31B (IntAct/BioGRID) [PMID 26186194, 28514442, 33961781]; SEH1L (IntAct/BioGRID) [PMID 26496610]; SENP2 (BioGRID) [PMID 29969578]; SEPTIN12 (BioGRID) [PMID 33961781]; SF3A1 (HPRD) [PMID 16055720]; SF3A2 (HPRD) [PMID 16055720]; SF3B1 (HPRD) [PMID 16055720]; SF3B3 (HPRD) [PMID 16055720]; SF3B4 (HPRD) [PMID 16055720]; SGK2 (IntAct/BioGRID) [PMID 25852190]; SIK3 (IntAct/BioGRID) [PMID 32707033]; SKIC8 (BioGRID) [PMID 33961781]; SLC25A1 (BioGRID) [PMID 27684187]; SLC25A3 (BioGRID) [PMID 26344197].
CCT4 interacts with SLC2A4 (HPRD) [PMID 16396496]; SLFN11 (BioGRID) [PMID 33863777]; SLK (BioGRID) [PMID 35831314]; SMAP2 (BioGRID) [PMID 29395067]; SMARCC1 (HPRD) [PMID 16055720]; SMARCC2 (HPRD) [PMID 16055720]; SMARCE1 (HPRD) [PMID 16055720]; SMU1 (BioGRID) [PMID 37689310]; SMURF1 (BioGRID) [PMID 23184937]; SNAI1 (BioGRID) [PMID 29331416]; SNRPD1 (BioGRID) [PMID 35831314]; SNW1 (IntAct/BioGRID) [PMID 20467437]; SOCS1 (IntAct/BioGRID) [PMID 31980649]; SOX2 (BioGRID) [PMID 34732716]; SPDL1 (BioGRID) [PMID 30258100]; SPINT3 (HPRD) [PMID 11532003]; SPRTN (BioGRID) [PMID 33567341]; SQSTM1 (BioGRID) [PMID 33545068]; SSB (BioGRID) [PMID 35831314]; SSR1 (BioGRID) [PMID 22939629]; STAU1 (BioGRID) [PMID 23125841, 30948266]; STIP1 (BioGRID) [PMID 33239621]; STK24 (IntAct/BioGRID) [PMID 18782753]; STK32A (IntAct/BioGRID) [PMID 32707033]; STRADB (IntAct/BioGRID) [PMID 32707033].
CCT4 interacts with STRN (IntAct/BioGRID) [PMID 18782753, 24366813, 26496610]; STRN3 (IntAct/BioGRID) [PMID 18782753, 24366813, 26496610]; STRN4 (IntAct) [PMID 18782753]; STYXL1 (BioGRID) [PMID 28675297]; SUMO2 (BioGRID) [PMID 32786267]; SUV39H1 (IntAct/BioGRID) [PMID 27705803]; SUV39H2 (IntAct/BioGRID) [PMID 27705803]; TAGLN (IntAct) [PMID 32774160]; TBK1 (IntAct) [PMID 14743216]; TBL1Y (IntAct/BioGRID) [PMID 28514442, 33961781]; TCP1 (IntAct/DIP/BioGRID/HPRD) [PMID 7953530, 11532003, 16085932, 19047373, 20080638, 22863883 and 5 more]; TEX101 (IntAct/BioGRID) [PMID 30097533]; TFCP2 (BioGRID) [PMID 31501420]; THOC3 (IntAct/BioGRID) [PMID 28514442, 33961781]; TLE2 (IntAct/BioGRID) [PMID 24981860, 33961781, 37689310]; TMPO (BioGRID) [PMID 28902428]; TNK2 (IntAct/BioGRID) [PMID 31980649]; TOLLIP (BioGRID) [PMID 33545068]; TP53 (IntAct/BioGRID) [PMID 22653443, 23443559, 25144556, 31152661, 35140242]; TRAPPC3 (BioGRID) [PMID 35831314]; TRIB3 (IntAct/BioGRID) [PMID 32707033]; TRIM23 (BioGRID) [PMID 35844135]; TRIM25 (BioGRID) [PMID 29117863]; TRIM28 (BioGRID) [PMID 29955894]; TRIM31 (BioGRID) [PMID 34650049].
CCT4 interacts with TRIM67 (BioGRID) [PMID 36215168]; TRIM68 (BioGRID) [PMID 33961781]; TSR1 (BioGRID) [PMID 35271311]; TSSK3 (IntAct/BioGRID) [PMID 32707033]; TSSK6 (IntAct/BioGRID) [PMID 25852190, 32707033]; TTC27 (BioGRID) [PMID 26472760]; TTC8 (DIP) [PMID 20080638]; TTLL3 (IntAct/BioGRID) [PMID 26186194, 28514442, 33961781]; TTLL9 (BioGRID) [PMID 33961781]; TUBA1A (IntAct/BioGRID) [PMID 27291054, 29568061, 34079125]; TUBA1B (IntAct/BioGRID/HPRD) [PMID 11532003, 28514442, 33961781, 35271311]; TUBA1C (IntAct/BioGRID) [PMID 26496610]; TUBA4A (BioGRID) [PMID 33961781, 34079125]; TUBAL3 (BioGRID) [PMID 33961781]; TUBB (HPRD) [PMID 11532003]; TUBB3 (IntAct) [PMID 27291054]; TUBB4B (BioGRID) [PMID 35271311]; TUBD1 (BioGRID) [PMID 35271311]; TUBG1 (IntAct/BioGRID) [PMID 23443559, 26496610, 29568061]; TUBG2 (IntAct/BioGRID) [PMID 28514442, 33961781]; TXNDC9 (BioGRID) [PMID 26186194]; TXNL1 (BioGRID) [PMID 22939629]; TYK2 (IntAct/BioGRID) [PMID 25852190]; UBC (BioGRID) [PMID 17550899]; UBE2I (BioGRID) [PMID 34133714].
CCT4 interacts with UBE2M (BioGRID) [PMID 28581483]; UBE3A (IntAct) [PMID 29426014]; UBL3 (BioGRID) [PMID 35411049]; UBQLN2 (BioGRID) [PMID 30442662]; UBR5 (BioGRID) [PMID 33777788]; UCHL3 (BioGRID) [PMID 30559450]; UCHL5 (BioGRID) [PMID 35831314]; UFL1 (BioGRID) [PMID 32807901]; ULK3 (IntAct/BioGRID) [PMID 32707033]; UNK (BioGRID) [PMID 25737280]; USP14 (BioGRID) [PMID 30425250]; USP9X (BioGRID) [PMID 22863883]; UTRN (BioGRID) [PMID 35271311]; VARS1 (BioGRID) [PMID 22863883]; VBP1 (BioGRID) [PMID 24981860]; VCAM1 (IntAct/BioGRID) [PMID 19738201, 22623428]; VCP (BioGRID) [PMID 23383273, 35562734]; VHL (BioGRID) [PMID 21942715, 33137104]; VIRMA (BioGRID) [PMID 29507755]; VRK2 (BioGRID) [PMID 24298020]; WBP4 (HPRD) [PMID 16055720]; WDR37 (IntAct/BioGRID) [PMID 28514442]; WDR5 (IntAct/BioGRID) [PMID 27705803, 33022573, 35831314, 37689310]; WDR55 (BioGRID) [PMID 35271311]; WDR5B (IntAct/BioGRID) [PMID 28514442, 33961781].
CCT4 interacts with WDR76 (BioGRID) [PMID 25817432]; WDR77 (IntAct/BioGRID) [PMID 28514442, 33961781]; WDR83 (IntAct/BioGRID) [PMID 26186194, 28514442, 33961781]; WDR86 (IntAct/BioGRID) [PMID 28514442, 33961781]; WDTC1 (IntAct/BioGRID) [PMID 28514442, 33961781]; WRAP53 (IntAct/BioGRID) [PMID 25467444, 26496610, 33961781]; XPO1 (BioGRID) [PMID 22939629]; YAP1 (BioGRID) [PMID 27684187, 31501420]; YWHAZ (IntAct) [PMID 15161933]; ZBTB18 (IntAct/BioGRID) [PMID 36414381]; ZBTB7A (BioGRID) [PMID 26446488]; ZC3H18 (BioGRID) [PMID 29298432]; ZFYVE27 (IntAct) [PMID 19289470]; ZNF598 (BioGRID) [PMID 28685749]; ZNF746 (BioGRID) [PMID 25315684]; ZNRD2 (BioGRID) [PMID 35271311]; ZRANB1 (BioGRID) [PMID 35944360].
CCT4 is in a complex with BBS10 (CORUM) [PMID 20080638]; BBS12 (CORUM) [PMID 20080638]; BBS7 (CORUM) [PMID 20080638]; CCT2 (IntAct/CORUM) [PMID 9250675, 14681455, 20080638, 22133715, 25936650]; CCT3 (IntAct/CORUM) [PMID 9250675, 14681455, 20080638, 22133715, 25936650]; CCT5 (IntAct/CORUM) [PMID 9250675, 14681455, 20080638, 22133715, 25936650]; CCT6A (IntAct/CORUM) [PMID 9250675, 14681455, 22133715, 25936650]; CCT7 (IntAct/CORUM) [PMID 9250675, 14681455, 22133715, 25936650]; CCT8 (IntAct/CORUM) [PMID 9250675, 14681455, 20080638, 22133715, 25936650]; MKKS (CORUM) [PMID 20080638]; TCP1 (IntAct/CORUM) [PMID 9250675, 14681455, 20080638, 22133715, 25936650].